Organism: Homo sapiens
Source: Harmonizome dataset COMPARTMENTS Curated Protein Localization Evidence Scores
Set type: cellular component
Association: protein-cellular component associations by integrating evidence from manual literature curation
Measurement: association by literature curation

Genes (10):
PRKACA, SLC26A6, NHERF1, SLC26A3, IFT81, IFT27, IFT172, SPEF2, PACRG, PTCHD3

Gene list: sperm midpiece
The highly organized segment of the sperm flagellum which begins at the connecting piece and is characterized by the presence of 9 outer dense fibers (ODFs) that lie outside each of the 9 outer axonemal microtubule doublets and by a sheath of mitochondria that encloses the ODFs and the axoneme; the midpiece terminates about one-fourth of the way down the sperm flagellum at the annulus, which marks the beginning of the principal piece. (Gene Ontology, GO_0097225)
